TBX2 (T-box transcription factor 2)
Homo sapiens, ChIP-Atlas target genes

Method: ChIP-seq peaks within 1 kb of the transcription start site, averaged over public experiments; at most 1,000 genes are listed

Genes ranked by mean peak score (1000):
TBX3, NPAS4, LRIG1, IQSEC3, XKR7, MTRNR2L2, TBX2, HAL, MTRNR2L8, NUP50, ATF6, EIF3D, RAB37, INSM2, SNX11, CPLX2, SEMA5B, DKK1, MIEF2, CHGB, SURF6, WDR74, ACACA, HTR5A, MPC2,
DCAF6, RANBP3, MAP3K3, POLDIP3, TBC1D25, RBSN, MRPL38, BDH1, MC1R, DRC8, PUS10, PEX13, SIRT4, HNF4A, NCOA3, PCSK9, UBE2Q1, TPP1, BARHL1, ABCC6, L1CAM, ZNF292, KAT5, CELSR3, PMS2,
AIMP2, MED23, RHBDD1, CCNL1, GLRA1, ELAC2, AVPI1, PPP1R3C, SLC7A6OS, PRMT7, SLC25A36, IRS1, ANKRD36C, TTI2, HNRNPD, CEP295, TIGD1, EIF4E2, ABCF3, HECTD1, SNX5, MGME1, HEMK2, KATNA1, WDR37,
IL15RA, ANKRD36, DAGLB, CEP112, CCN2, UCHL5, RO60, UCKL1, NUF2, GCFC2, RETREG2, CNPPD1, SLC45A4, TRMT2A, TMEM9, RANBP1, SNRPC, MATCAP2, VRK1, DDX59, NTSR2, PEX3, ADAT2, DCAF10, SPATA2,
NRL, DCAF11, CES1, RBM28, SNAP25, NOC3L, CBS, TCFL5, PRPF6, CCAR2, SRP54, SNRPB2, ZNF337, LRRC37A3, LARS1, RPL27, HEATR5A, PUM2, SCAND1, HGFAC, USPL1, MTF2, HMGB1, EIF4A3, CFAP20,
STX16, LHFPL5, LEMD3, MRPL40, HIRA, DYNLL1, CHMP4B, MRPL24, OLFM1, GGT1, METTL9, RBM45, PKP4, SRRM3, CCPG1, PIERCE2, TPRA1, MCM2, CRLS1, TRIM37, LBX2, SLC38A12, SOD2, NAT9, DUSP6,
PET117, KAT14, HACL1, BTD, NME6, PLEKHM3, CAPRIN2, TIMM22, ILF3, RABGGTA, DDX18, KANSL3, FZD5, LOC112694756, ABHD16A, CCDC146, IPO4, AKAP1, DTD2, LOC388282, LRRC59, ECI1, RAB5IF, CBFA2T2, TNFRSF19,
TMEM72, PHLDA1, TRIB1, SMPD3, CDK5RAP1, SPAG16, C7orf25, C6orf89, ODC1, JAML, ESYT3, PRICKLE4, FRS3, CLCN3, IRF9, USP32, DCP1A, TMEM106B, CERS6, MOB4, ANKS4B, PPP1R11, POLR3E, DPY19L4, CCDC88A,
HDAC4, H4C12, TRIM74, NAGK, SS18L2, METAP1, TRAPPC12, DYNLT2, ERMARD, ASXL2, PNPLA8, GATAD2A, ARHGAP45, ABCA3, SETDB2, CAB39L, PCNA, ANAPC11, ALYREF, PPM1D, STAT1, PICALM, STAT3, STK25, MAPK8IP2,
PMVK, GLT8D1, SEPTIN9, RFC1, DDX1, TATDN3, NSL1, CCDC107, DDX46, SKIC2, NELFE, VPS26C, IKZF3, LTV1, FAM227B, DTWD1, NUBP1, HSPE1-MOB4, HSPE1, HSPD1, NME1-NME2, NME1, SNX17, EIF2B4, ANKAR,
ACAD9, KRTAP3-1, STARD4, RNF168, WTAP, TMEM14A, FAM177A1, ATP5F1E, RFESD, PHF3, DHDDS, CMTR2, RESF1, CCNT2, SLBP, GEMIN2, SCFD1, ROMO1, NFS1, TCIRG1, KIAA0319, NOL11, SF3A2, PLEKHJ1, RAD52,
LAMP1, TMEM126B, DLG2, SLC25A42, DNAJB12, MLLT6, ZGPAT, ARFRP1, MFF, ABT1, ZCCHC3, MRPL44, CSRNP2, PHF1, ARL6IP1, PPM1H, NUCKS1, POLR2J3, TIMM50, HPCA, PTP4A2, WASHC4, ARL14EP, IFT38, ATIC,
TOMM34, GTF2H2C, TCEA2, TMEM230, SF3A3, CSTF1, AURKA, USP36, FRG1, AATF, MFN2, JMJD1C, NEURL2, HIKESHI, FOXN2, CTSA, UBE2F, SPDYE14, SPDYE10, PTPRS, AARS2, STAG1, G6PC3, AP3S2, ERCC5,
MLLT10, NEK2, SORBS2, TBC1D13, DYNC2I1, KCNK12, NFE2L2, WASHC2C, PARL, DSP, AHI1, SNX3, GOLGA5, GSE1, TOGARAM1, KLHL28, EFCAB13, TTC21B, SCAF11, GPHN, TRAK2, STRADB, PSMF1, STK4, RNF130,
TRMT6, MCM8, ORC4, MBD5, ITGAV, GTF2IRD2B, E2F6, BAIAP2, TMEM186, RTF2, PMM2, ARL8B, TINF2, HIBCH, FBXO4, FAM8A1, STYX, KDM1A, SORT1, RPS7, GSR, TBC1D19, NDUFAF5, ESF1, MRPS23,
TPK1, GORASP2, AGT, SPATC1L, WDR35, MRTFB, NUS1, EBAG9, ESCO1, C12orf57, HBQ1, FGA, USP9X, GMCL1, WWOX, RSPH3, EPHA10, SF3B1, SGF29, ERLIN2, KBTBD7, ABRAXAS1, MMAA, SNRPB, WDHD1,
SOCS4, ALG10, LUC7L, PTPN4, SECISBP2, SLC25A13, ARSB, CASC3, FANCL, ENKUR, SLCO4C1, PIKFYVE, EPB41L4B, EEF2K, ZC3H6, USP4, CCDC59, VTA1, NMBR, USP42, ZNF451, PDE7A, ATXN2L, RAD9A, PDPR,
PERCC1, RAB10, GTF2H2C_2, TMX4, SGK1, LIN54, RMND1, COPS8, DCPH1, FOXJ3, HAAO, TTC39C, TANK, UBFD1, TOMM22, PSMD3, LDAH, EARS2, AHCY, CCNT1, HPN, CALCOCO1, SLC25A40, EIF2D, DBF4,
YWHAE, TMEM208, FBXL9P, CCDC92B, CUTA, DHX8, SCAP, BUD13, FAM185A, MARCHF7, RMDN2, POLR2C, ABCD3, SLC44A1, HSPBP1, HSF4, SPNS1, SMIM14, MARCHF8, DLC1, CLN5, ZC3H10, DENR, RPS3A, CDK4,
YARS1, S100PBP, SLC33A1, UBR2, FAN1, UBA52, KBTBD6, MRPL3, GINS1, CHRNB2, DGAT2, ZNF891, ZNF10, FLOT1, OPA1, MPHOSPH6, AURKAIP1, NRSN2, PLD3, C19orf47, CDIP1, AGPS, TFRC, PRKAB2, CHD1L,
PPP4R3B, EEA1, TRIP4, THEM4, PA2G4, NDUFS7, RNF138, LUC7L2, HEBP2, PYURF, PIGY, HERC3, LNPEP, ATP6V0D1, ART4, NOL7, KDM3A, GDF5, FITM2, CEP250, UQCRQ, GDF9, TBL3, SIK2, PXMP2,
POLE, GBE1, SYNRG, BTBD1, CDC14B, CCDC148, USP37, IPPK, DHX40, CNOT9, MORN2, DHX57, C5orf63, SLC11A2, PLIN2, SPOP, WDFY1, SNRPE, RSRP1, RBM12, CPNE1, STX18, RPL37, ZSCAN32, ZNF174,
KLF11, THYN1, ACAD8, ATAD2B, AKR1A1, SEMA6C, RPL31, PMS1, ORMDL1, MIA2, DHTKD1, RNF43, FBXO31, PABPN1, ABCF1, SF3B6, FAM228B, WDR36, SOS1, ASB6, RANBP9, PYROXD2, NHLRC1, CTR9, GTF2H2,
CNTRL, UROC1, ZNF76, ZNF331, PON3, PLD6, PAFAH2, RAPGEF2, MAP1LC3B, IRS2, HES1, ZBTB40, TMEM170A, POLR3G, MBLAC2, ANKRD36B, PGBD2, PSMD9, HPD, TRMT61B, SRRT, PSMD6, CDK2AP1, SH3D19, CCL20,
ATP7B, ALG11, VPS16, SEZ6, RPGRIP1L, PRCC, PCED1A, FTO, LRP6, NOP14, GRK4, MLLT11, DCLRE1B, CDC42SE1, AP4B1, TNFAIP1, LAMTOR5, IFT20, PRKDC, PARP2, MCM4, POLR1H, C5, SEC22C, MAPK1IP1L,
ACO1, MFAP3L, FNIP2, EFTUD2, CTNNB1, DNAAF19, AP1AR, RANBP2, NFAT5, ATR, ZNF420, RILPL1, EVI5, USP1, CNEP1R1, DBI, C2orf76, SLC30A6, PTP4A1, GSPT1, C3orf86P, SPAST, PSMD12, POT1, FASTKD1,
RPL10A, RBMS1, MSANTD2, GTF2H3, EIF2B1, RBBP6, SMARCD2, PGK1, RABL2B, IFRD2, SESN1, SDAD1, PGRMC2, DNAJC6, SLC35D1, COQ10A, BCL2L1, HES3, ZSWIM7, TTC19, INVS, ERP44, CCDC83, APEH, G2E3,
PFDN4, ZNF23, SLC39A3, SIRT1, PTDSS1, MTERF3, HDAC2, AP5S1, WFDC3, MEMO1, DNTTIP1, CYCS, YTHDF1, TRIM50, TAF1B, FUT8, EPM2A, CWC25, VPS37A, METTL21A, MET, GDAP1L1, CNOT7, MFAP3, HPF1,
FAM114A2, STMN3, MAGOH, COPS7A, H4C15, H4C14, SLC35A5, MRPL45, BMF, ATG3, VGF, SLC25A10, POLE4, EXOG, AIP, WDR53, LRP2BP, FBXO45, CCNC, BIRC6, ANKRD37, SLC35E2A, RFC2, HIBADH, GRB7,
ASXL1, GXYLT1, VCPKMT, ACSL3, FUT5, UBAP2L, TUBA1B, RBL1, LTAP1, SNAI1, SHB, NDUFAF6, ERCC1, ATP5MC2, SOWAHC, SEPTIN10, RCE1, CLVS1, PDCD6, APMAP, ADAM17, RAD50, PIGU, ZNF84, USP33,
NCOA2, FADS2, FADS1, CDC73, USP40, FRA10AC1, ETV4, DGAT1, SUCO, MTHFD1L, COMMD1, GCN1, MAP2K1, KLHL11, H4C11, ZBTB45, TSC2, NTHL1, GDI2, SERPINB1, HPCAL1, COQ10B, AGMAT, SH3PXD2A, RWDD1,
GFM1, SRSF1, SEC23A, ORAI1, PRKCI, COMMD2, BLOC1S5, TLE1, R3HCC1, TCAIM, PRRC2A, GZF1, VKORC1, COPS7B, ZNF219, PDK1, CCT4, ARL2BP, PPP1CB, POR, ZNF425, ZNF398, FAABTP, PTPN1, KLHL12,
RRN3, RPL22L1, GPT2, AFF4, FILIP1L, ANGEL1, ZNF25, EPS8, ARHGAP24, ZFP1, KIFC1, CNPY3, WRNIP1, NBN, MRPS31, MDM2, NUDCD1, TMEM87B, TEX14, RAD51C, CRCP, ACIN1, PPP1R12C, RNF149, ZNF783,
OGDHL, DHRS13, CATSPERG, SCRN3, PPP6R1, DIMT1, CIRSR, DNMT3A, LARP1, FEM1C, FBRS, THOC5, NFATC2IP, KHDC4, TBC1D5, SOX12, GNPNAT1, TTLL4, PPP4R3A, WDR45B, RNF115, POLR3C, NAA20, NOLC1, TERF2IP,
KARS1, SNAP47, OSBPL6, JMJD4, CCND1, CKLF-CMTM1, CKLF, RNASEH1, GET4, C1orf159, C4B_2, C4B, RNF103-CHMP3, RMND5A, TF, ACTR3, NOB1, CUL7, ZFR, NFKBIA, PRMT3, DRG2, NFX1, HM13, ASL,
UBE2D3, SMIM10L1, SLC35B4, PRH1-TAS2R14, CISD2, MTIF2, LONP1, CATSPERD, USP30, ZNF638, KIAA1958, ATOSA, EXOSC6, DHCR24, HSDL2-AS1, TBL1X, NADK2, ZFYVE27, CISD1, CCDC66, AK2, ABCB10, THAP5, LDHA, FOXQ1,
DNAJB9, ADSS2, NDUFAB1, FBXO48, APLF, USP15, MYCBP2, BRMS1L, DNAJA2, C1GALT1, ZNF862, METTL3, ENO1, SPSB2, POP7, GAN, ZNF26, CPPED1, ARFGEF2, ERLIN1, CHD1, TDP2, SMIM26, NBPF1, EEPD1,
AXIN1, ACOT13, MTX2, HNRNPF, DNAH14, BNIP1, SLC26A1, NABP1, MIPOL1, ETNK1, UGGT1, PIM1, NUP42, ETFDH, C4orf46, SPRYD7, CFDP1, CEP57L1, ATG10, PCTP, FAM47E, CRKL, CGRRF1, PPP1R3E, MTERF1,
MRPS35, MANBAL, ERLEC1, EPRS1, CD320, ASB3, VPS29, TMEM222, RAD9B, CAMLG, SDHAF3, VIRMA, SLC25A26, MCOLN1, CLEC16A, RPS26, PHOSPHO2, CFAP210, GPX1, FAM47E-STBD1, DIABLO, ALG10B, SUPT3H, FAM3C, ZC3H15,
CTNNBL1, PYCR2, PIK3R3, LZTFL1, EIF2B3, ASNS, HSD17B11, HCFC2, GLT8D2, AIFM2, PDHB, NDRG1, ERI1, TAB1, CALR3, C19orf44, RIN1, DR1, ZNF286A, SNRPD1, BAG2, TSNAX, RPS20, FANCA, DEPDC1B
